Organism: Sus scrofa
Source: Gene Ontology annotations
Aspect: biological process
Evidence codes: IEA electronic annotation

Genes annotated directly (2):
- SSBP3 (single stranded DNA binding protein 3): involved in, IEA
- LHX1 (LIM homeobox 1): involved in, IEA

GO term: positive regulation of anterior head development
Any process that activates or increases the frequency, rate or extent of anterior head development.
Identifier: GO:2000744
Parent terms: is a positive regulation of developmental process; is a regulation of anterior head development
Regulates: positively regulates anterior head development
